Organism: Caenorhabditis elegans
Source: WormBase anatomy annotations

Genes expressed here (1):
- pag-3 (Zinc finger protein GFI1 homolog pag-3): WBPaper00005229

Structure: P5.aa
post-embryonic cell of pedigree P5.aa
Identifier: WBbt:0007249
Parent terms: is a post-embryonic cell
